# decreased circulating bicarbonate level

Organism: Rattus norvegicus
Source: Rat Genome Database, Mammalian Phenotype annotations

reduced concentration of inorganic salts that contain the -HCO3 radical in the circulation, which are an important factor in regulating the pH of the blood

Genes whose perturbation gives this phenotype (3):
- Kcnj1 (potassium inwardly-rectifying channel, subfamily J, member 1): PMID:23753405
- Kcnj16 (potassium inwardly-rectifying channel, subfamily J, member 16): PMID:30605394
- Ren (renin): PMID:21242461

Identifier: MP:0003017
Synonyms: reduced circulating bicarbonate level
Parent terms: is a abnormal circulating bicarbonate level
